GO term: regulation of BMP signaling pathway
Species: Bos taurus
Database: Gene Ontology annotations
Description: Any process that modulates the frequency, rate or extent of the activity of any BMP receptor signaling pathway.
Identifier: GO:0030510
Synonyms: regulation of BMP signalling pathway; regulation of bone morphogenetic protein signaling pathway; regulation of bone morphogenetic protein signalling pathway
Parent terms: is a regulation of transmembrane receptor protein serine/threonine kinase signaling pathway; is a regulation of cellular response to growth factor stimulus
Regulates: regulates BMP signaling pathway
Child terms with annotated genes: positive regulation of BMP signaling pathway (21); negative regulation of BMP signaling pathway (26)
Aspect: biological process
Evidence codes: IBA biological aspect of ancestor

Genes annotated directly (1):
- FST (follistatin): involved in, IBA

Further genes annotated to more specific terms (46):
ACVRL1 ARK2C BMP4 CDH5 CER1 CHRD CHRDL1 CRB2 ELAPOR2 ENG ERFE FBXL15 FKBP8 FSTL3 GDF2 GDF5 GREM1 HIPK2 HTRA3 ILK KCP KDR LEMD3 LRP2 NBL1
NGLY1 NOG NOTCH1 PPP1R8 SKIL SKOR1 SKOR2 SMAD2 SMAD7 SMURF1 SORL1 SOST SOSTDC1 SPART SULF1 TMEM53 TRIM33 UBE2O VWC2 WNT1 ZNF423
